Organism: Mus musculus
Source: miEAA, GO Annotations indirect mature

microRNAs (11):
- mmu-miR-126a-5p
- mmu-miR-17-5p
- mmu-miR-1912-3p
- mmu-miR-210-3p
- mmu-miR-344d-3p
- mmu-miR-344e-3p
- mmu-miR-410-3p
- mmu-miR-425-5p
- mmu-miR-669a-3-3p
- mmu-miR-669a-3p
- mmu-miR-669o-3p

microRNA set: zona limitans intrathalamica formation (GO:0022006)
